H2BW1 (Homo sapiens): relations recorded in curated interaction databases

H2BW1 interacts with ARHGEF40 (BioGRID) [PMID 33961781]; ARK2N (BioGRID) [PMID 33961781]; H2AC11 (BioGRID) [PMID 33961781]; H2AC13 (BioGRID) [PMID 33961781]; H2AC15 (BioGRID) [PMID 33961781]; H2AC16 (BioGRID) [PMID 33961781]; H2AC17 (BioGRID) [PMID 33961781]; H2AC21 (BioGRID) [PMID 33961781]; HSPG2 (BioGRID) [PMID 33961781]; KPNB1 (BioGRID) [PMID 33961781]; MACROH2A1 (BioGRID) [PMID 33961781]; MAP1S (BioGRID) [PMID 33961781]; MDM2 (BioGRID) [PMID 33961781]; NAP1L3 (BioGRID) [PMID 33961781]; PPP1R2B (IntAct/BioGRID) [PMID 32296183]; SUPT16H (BioGRID) [PMID 33961781]; TRO (BioGRID) [PMID 33961781]; XPC (BioGRID) [PMID 33961781]; ZC3H18 (BioGRID) [PMID 33961781].